gabra2
Homo sapiens, Harmonizome dataset GeneRIF Biological Term Annotations

gamma-aminobutyric acid (GABA) A receptor, alpha 2. GABA is the major inhibitory neurotransmitter in the mammalian brain where it acts at GABA-A receptors, which are ligand-gated chloride channels. Chloride conductance of these channels can be modulated by agents such as benzodiazepines that bind to the GABA-A receptor. At least 16 distinct subunits of GABA-A receptors have been identified. Alternatively spliced transcript variants encoding different isoforms have been found for this gene. [provided by RefSeq, Nov 2013] (NCBI Entrez Gene Database, 2555)

Set type: biological term
Association: gene-biological term associations from literature-supported statements describing functions of genes
Measurement: association by literature curation

Genes (10):
- GABRA2 (gamma-aminobutyric acid type A receptor subunit alpha2)
- GABRA3 (gamma-aminobutyric acid type A receptor subunit alpha3)
- GABRG1 (gamma-aminobutyric acid type A receptor subunit gamma1)
- GABRG2 (gamma-aminobutyric acid type A receptor subunit gamma2)
- GABRA6 (gamma-aminobutyric acid type A receptor subunit alpha6)
- BDNF (brain derived neurotrophic factor)
- GABRA1 (gamma-aminobutyric acid type A receptor subunit alpha1)
- ADGRL4 (adhesion G protein-coupled receptor L4)
- GABRA4 (gamma-aminobutyric acid type A receptor subunit alpha4)
- CNR1 (cannabinoid receptor 1)
